FEZF2 (FEZ family zinc finger 2)
Homo sapiens, ChEA3 tissue library, other lower GI

Content: genes co-expressed with the factor in samples of this tissue

Co-expressed genes (300):
IGFBP1 EPYC HSD11B1 IL33R CHRDL1 CSHL1 SKOR2 LRRC15 SP8 CTC-339O9.2 NPAP1P4 KRT16P6 ZFHX3 PRL RGCC CRLF1 PRG2 ERVV-2 WNT1 PCDH20 CSH1 XAGE2 CAB39L CNR1 ABI3BP
MTND4P22 TAFA4 PAPPA2 CH507-236L23.4 LL0XNC01-73E8.1 REXO1L2P RP11-382F24.1 LMOD3 GALNT15 E2F3P1 MTND6P11 PSG8 IFI44L ISM2 RP11-506K19.2 GH2 USP17L16P RP11-62G11.1 PF4 HBA1 THEM7P PSG3 ANKRD30BL CCER1 WNT10B
ST3GAL5 STUM PPBP RP11-231C14.5 ERVV-1 KRT14 CFH RP11-307I2.1 CRH PRUNE2 HBB FCGR3B RP11-297K7.1 CYP19A1 GAS1 ATP13A3 ECM1P2 DCN KDR SERPINB2 PHOSPHO1 FCGR1CP IGFBP3 MTCO2P33 ADAMTS5
IFIT3 CDCP2 RP11-301G23.1 AC093850.1 FAM89A AKR1C5P TIMP3 PZP COL4A4 FCGR2C PRLR SERPINA3 SIPA1L2 PPP1R10P1 IPO8P1 GH1 SCRT2 CSH2 RP11-697E23.1 RP11-441A11.1 DUX4L28 RP11-767C6.1 TUBB4BP4 DUX4L16 SLC4A1APP2
RP11-51L5.4 CXCR2 AC023128.2 GOLGA5P1 SAPCD2P3 RP11-294C11.10 LUM RP11-618M23.1 OAS2 MMRN1 PLXNA4 PPEF2 DKK1 IRS2 ELOA3P PSG11 FRG2JP RP11-1033H12.3 PSG2 MSR1 OR10AA1P RP11-728D14.6 MTCO2P5 LVRN EFEMP1
AC007383.6 IFIT2 PTGES3P5 STON1-GTF2A1L LACTBL1 CTD-3093B17.2 ABLIM2 PAPPA OMD CD59 CHSY1 PCED1CP OR8B3 RP11-582E3.5 MAPRE1P3 C5orf47 TUBB8P4 POU3F2 FCGR3A TRBV21OR9-2 RP11-321E2.5 IFIT1 NEK4P2 SAMD9L RP11-241I20.4
SCARA5 OR8D2 TRBV14 HCG4P8 RP11-276H19.4 OR52E6 AC005741.2 RSAD2 CTC-311G1.2 SAMD9 PAICSP6 COX5AP2 RP11-423F24.3 ENPP2 CICP23 BRI3P1 RP11-322D14.1 SIGLEC1 AKIRIN1P2 HK2 PGBD4P6 DDX39AP1 OAS3 CTC-327F10.1 NLRP10
TUBA3C CSNK1A1L KATNBL1P1 RP11-170L9.1 STAT1 RP11-736I10.2 KALRN TAGAP FLT1 TRIM6-TRIM34 RP11-758M4.3 DDX43P1 RP11-169D4.4 OR10AC1 FAM90A14 ALAS2 TUBB1 LINC02694 WBP1LP1 GBP5 SHISAL1 TPT1P11 RP11-90P16.1 RP11-395M19.1 IFI44
NRSN1 KRT16P4 AADACL2 RP11-263I1.1 CTAGE6 HBM GREB1 SIRPB1 PTP4A1P7 USP17L24 USP17L25 USP17L26 SNCA GATA3 RP11-613E4.5 CLEC2D LPL HBA2 RP1-145M24.1 P4HA3 FCGR1BP TREML2 TENT5C KRT1 SEMA7A
TBX21 CYP26B1 DUX4L32 SSMEM1 RFPL4AP3 TEX13B RP11-69H7.4 TNFRSF11B MRGPRD FERMT2 VGLL3 TNFRSF10C OFD1P7Y ADORA2BP1 CRIM1 CEP295NL MTCO3P5 CTD-2269E23.2 PSMA2P2 AWAT1 CXCR1 CMKLR1 SLFN14 PKD2L1 AC012314.19
FYB1 MTCO3P42 RP11-142I2.1 PSG10P AC109344.1 LGALS16 OR9A4 RP11-560G2.2 GLUL WBP1LP8 RELN CARD18 RP11-409O11.3 MRC1 RAB31 RP11-676B18.2 COBLL1 RP3-508D13.1 COL4A3 C11orf21 RP11-503I22.2 SEMA3A HERC5 RP11-191A15.4 RP11-91J3.1
EGFR STON1 DCAF13P2 AIFM1P1 LRRK2 PPY2P HERC6 CDCA4P3 RP11-346C16.2 GREB1L HSPA7 ZIC5 XAGE3 RP11-486E2.1 RPS17P14 CD163 MX1 AC018634.9 MX2 IFNL4 MTND3P9 ATP5PBP6 TNFSF8 HMGN2P16 PLCG2
